Organism: Homo sapiens
Source: Human Phenotype Ontology gene annotations

Genes with this phenotype in their diseases (10):
- HPS6 (HPS6 biogenesis of lysosomal organelles complex 2 subunit 3): Hermansky-Pudlak syndrome 6 (OMIM:614075, 1/4)
- KIT (KIT proto-oncogene, receptor tyrosine kinase): piebaldism (OMIM:172800)
- LAMTOR2 (late endosomal/lysosomal adaptor, MAPK and MTOR activator 2): Primary immunodeficiency syndrome due to P14/LAMTOR2 deficiency (ORPHA:90023, very frequent)
- MITF (melanocyte inducing transcription factor): Waardenburg syndrome type 2A (OMIM:193510)
- MLPH (melanophilin): Griscelli syndrome type 3 (ORPHA:79478, occasional)
- MYO5A (myosin VA): Griscelli syndrome type 1 (ORPHA:79476, very frequent); Griscelli syndrome type 3 (ORPHA:79478, occasional)
- PAX3 (paired box 3): Waardenburg syndrome type 1 (OMIM:193500); Waardenburg syndrome type 3 (OMIM:148820, 2/2)
- RAB27A (RAB27A, member RAS oncogene family): Griscelli syndrome type 2 (ORPHA:79477, very frequent)
- TYRP1 (tyrosinase related protein 1): oculocutaneous albinism type 3 (OMIM:203290)
- ZFX (zinc finger protein X-linked): intellectual developmental disorder, X-linked, syndromic 37 (OMIM:301118, 1/18)

Phenotype: Partial albinism
Absence of melanin pigment in various areas, which is found at birth and is permanent. The lesions are known as leucoderma and are often found on the face, trunk, or limbs.
Identifier: HP:0007443
Synonyms: Congenital partial albinism on face, trunk, or limbs; Congenital partial leucoderma; Partial absent skin pigmentation
Parent terms: is a Hypopigmentation of the skin
